Organism: Homo sapiens
Source: Gene Ontology annotations
Aspect: biological process
Evidence codes: IDA direct assay

Genes annotated directly (2):
- BTLA (B and T lymphocyte associated): involved in, IDA PMID:36552785
- TNFRSF14 (TNF receptor superfamily member 14): involved in, IDA PMID:36552785

Complexes and other annotated entities (1):
- B-T lymphocyte attenuator, BTLA-TNFRSF14 complex: involved in, IDA PMID:36552785

GO term: regulation of T cell tolerance induction to tumor cell
Any process that modulates the frequency, rate, or extent of T cell tolerance induction to tumor cell.
Identifier: GO:0002846
Parent terms: is a regulation of T cell mediated immune response to tumor cell; is a regulation of tolerance induction to tumor cell; is a regulation of peripheral T cell tolerance induction
Regulates: regulates T cell tolerance induction to tumor cell
